Tapasin-ERp57 complex
Homo sapiens, Gene Ontology annotations

Subunit of the MHC class I peptide loading complex (GO:0042824) (=PLC) involved in the assembly of the heavy-chain-beta2-microglobulin dimers of the MHC class I molecules that fold with eight to ten residue peptides in the endoplasmic reticulum. Required for the inhibition of the reduction of the disulfide bonds of the heavy chains and the assembly and stabilization of the PLC, suggesting it may play a structural rather than a catalytic role.

Identifier: GO:0061779
Parent terms: is a membrane protein complex; is a endoplasmic reticulum protein-containing complex; part of MHC class I peptide loading complex
Aspect: cellular component
Evidence codes: IPI physical interaction

Genes annotated directly (2):
- PDIA3 (protein disulfide isomerase family A member 3): part of, IPI PMID:19119025
- TAPBP (TAP binding protein): part of, IPI PMID:19119025
